# negative regulation of cellular response to vascular endothelial growth factor stimulus (GO:1902548)

Organism: Mus musculus
Source: miEAA, GO Annotations indirect mature

microRNAs (1):
- mmu-miR-511-3p
